Disease: Childhood Anaplastic Oligoastrocytoma
Species: Homo sapiens
Database: DisGeNET, all sources
UMLS: C3899676
Class: Neoplastic Process

Score below 0.1, mostly text-mined (7):
IDH1, APTX, STS, ATRX, BRAF, IDH2, PDGFRA
